Gene list: wnk1
Organism: Homo sapiens
Source: Harmonizome dataset GeneRIF Biological Term Annotations
Set type: biological term
Association: gene-biological term associations from literature-supported statements describing functions of genes
Measurement: association by literature curation
WNK lysine deficient protein kinase 1. This gene encodes a member of the WNK subfamily of serine/threonine protein kinases. The encoded protein may be a key regulator of blood pressure by controlling the transport of sodium and chloride ions. Mutations in this gene have been associated with pseudohypoaldosteronism type II and hereditary sensory neuropathy type II. Alternatively spliced transcript variants encoding different isoforms have been described but the full-length nature of all of them has yet to be determined.[provided by RefSeq, May 2010] (NCBI Entrez Gene Database, 65125)

Genes (22):
AKT1, CLDN4, CUL3, KCNJ1, KLHL2, LINGO1, OXSR1, PIK3CA, RAB8A, SGK1, SLC12A1, SLC12A2, SLC12A3, SLC2A1, SMAD1, STK39, SYT2, TBC1D4, TGFB1, WNK1, WNK3, WNK4
